Organism: Bos taurus
Source: Gene Ontology annotations
Aspect: biological process
Evidence codes: IEA electronic annotation; ISS sequence or structural similarity

Genes annotated directly (2):
- LONP1 (lon peptidase 1, mitochondrial): involved in, IEA; ISS
- TUBA1A (tubulin, alpha 1a): involved in, IEA

Further genes annotated to more specific terms (5):
- ENTPD5 (ectonucleoside triphosphate diphosphohydrolase 5 (inactive))
- DNAJC2 (DnaJ heat shock protein family (Hsp40) member C2)
- PBDC1 (polysaccharide biosynthesis domain containing 1)
- SELENOF (selenoprotein F)
- TELO2 (telomere maintenance 2)

GO term: 'de novo' protein folding
The process of assisting in the folding of a nascent peptide chain into its correct tertiary structure.
Identifier: GO:0006458
Synonyms: nascent chain protein folding
Parent terms: is a protein folding
Child terms with annotated genes: 'de novo' cotranslational protein folding (3); 'de novo' post-translational protein folding (2)
